Organism: Homo sapiens
Source: Harmonizome dataset GeneSigDB Published Gene Signatures
Set type: PubMedID
Association: gene-PubMedID associations by PubMedID of publication reporting gene signature
Measurement: association by data aggregation

Genes (56):
- ACAA1 (acetyl-CoA acyltransferase 1)
- AP2S1 (adaptor related protein complex 2 subunit sigma 1)
- ARL3 (ARF like GTPase 3)
- ATP5MF (ATP synthase membrane subunit f)
- ATP5PD (ATP synthase peripheral stalk subunit d)
- AURKAIP1 (aurora kinase A interacting protein 1)
- CCT7 (chaperonin containing TCP1 subunit 7)
- CDC42BPA (CDC42 binding protein kinase alpha)
- CDK4 (cyclin dependent kinase 4)
- COL6A1 (collagen type VI alpha 1 chain)
- COPS6 (COP9 signalosome subunit 6)
- COX5B (cytochrome c oxidase subunit 5B)
- DDX56 (DEAD-box helicase 56)
- DIMT1 (DIM1 rRNA methyltransferase and ribosome maturation factor)
- EDF1 (endothelial differentiation related factor 1)
- EIF3G (eukaryotic translation initiation factor 3 subunit G)
- EIF3K (eukaryotic translation initiation factor 3 subunit K)
- ETFB (electron transfer flavoprotein subunit beta)
- HAUS7 (HAUS augmin like complex subunit 7)
- HSPA9 (heat shock protein family A (Hsp70) member 9)
- KRT18 (keratin 18)
- LAMTOR5 (late endosomal/lysosomal adaptor, MAPK and MTOR activator 5)
- MRPS12 (mitochondrial ribosomal protein S12)
- MRPS7 (mitochondrial ribosomal protein S7)
- NAA10 (N-alpha-acetyltransferase 10, NatA catalytic subunit)
- NBEAL1 (neurobeachin like 1)
- NDUFA2 (NADH:ubiquinone oxidoreductase subunit A2)
- NDUFA7 (NADH:ubiquinone oxidoreductase subunit A7)
- NDUFA8 (NADH:ubiquinone oxidoreductase subunit A8)
- NDUFB11 (NADH:ubiquinone oxidoreductase subunit B11)
- NDUFB2 (NADH:ubiquinone oxidoreductase subunit B2)
- NDUFB7 (NADH:ubiquinone oxidoreductase subunit B7)
- NDUFB8 (NADH:ubiquinone oxidoreductase subunit B8)
- NDUFS5 (NADH:ubiquinone oxidoreductase subunit S5)
- NDUFS7 (NADH:ubiquinone oxidoreductase core subunit S7)
- NDUFV1 (NADH:ubiquinone oxidoreductase core subunit V1)
- NFAT5 (nuclear factor of activated T cells 5)
- NOP56 (NOP56 ribonucleoprotein)
- NSDHL (NAD(P) dependent 3-beta-hydroxysteroid dehydrogenase NSDHL)
- PLAAT4 (phospholipase A and acyltransferase 4)
- PMVK (phosphomevalonate kinase)
- POP5 (POP5 ribonuclease P/MRP subunit)
- PQBP1 (polyglutamine binding protein 1)
- PSMC5 (proteasome 26S subunit, ATPase 5)
- RBFOX2 (RNA binding fox-1 homolog 2)
- RPS19 (ribosomal protein S19)
- RPS21 (ribosomal protein S21)
- RRBP1 (ribosome binding protein 1)
- SPEN (spen family transcriptional repressor)
- SSR2 (signal sequence receptor subunit 2)
- STK38 (serine/threonine kinase 38)
- STOML2 (stomatin like 2)
- TPR (translocated promoter region, nuclear basket protein)
- TRIAP1 (TP53 regulated inhibitor of apoptosis 1)
- UXT (ubiquitously expressed prefoldin like chaperone)
- VAMP5 (vesicle associated membrane protein 5)

Gene list: 19965622-TableS2a
Study: PMID:19965622
Link: http://genesigdb.org/genesigdb/signaturedetail.jsp?signatureId=19965622-TableS2a
